CAAX-protein geranylgeranyltransferase complex
Macaca mulatta, Gene Ontology annotations

A heterodimeric enzyme, composed of an alpha and a beta subunit. Participates in the post-translational C-terminal modification of several small GTPases, allowing their targeting to the membrane.

Identifier: GO:0005953
Parent terms: is a intracellular protein-containing complex; is a transferase complex
Aspect: cellular component
Evidence codes: IEA electronic annotation

Genes annotated directly (1):
- PGGT1B (protein geranylgeranyltransferase type I subunit beta): part of, IEA
